# retina vasculature development in camera-type eye

Organism: Rattus norvegicus
Source: Gene Ontology annotations
Aspect: biological process
Evidence codes: ISO sequence orthology; ISS sequence or structural similarity

The process whose specific outcome is the progression of the vasculature of the retina over time, from its formation to the mature structure.

Genes annotated directly (5):
- Pdgfra (platelet derived growth factor receptor alpha): involved in, ISS; ISO
- Bmpr2 (bone morphogenetic protein receptor type 2): involved in, ISO
- Acvrl1 (activin A receptor like type 1): involved in, ISO
- Acvr2b (activin A receptor type 2B): involved in, ISO
- Pdgfrb (platelet derived growth factor receptor beta): involved in, ISS; ISO

Genes annotated directly: acts upstream of or within, ISO (20):
- Mir23b (microRNA 23b)
- Mir23a (microRNA 23a)
- Mir24-2 (microRNA 24-2)
- Pdgfb (platelet derived growth factor subunit B)
- Cyp1b1 (cytochrome P450, family 1, subfamily b, polypeptide 1)
- Rom1 (retinal outer segment membrane protein 1)
- Cgnl1 (cingulin-like 1)
- Nrp1 (neuropilin 1)
- Vstm4 (V-set and transmembrane domain containing 4)
- Mir27b (microRNA 27b)
- Hif1a (hypoxia inducible factor 1 subunit alpha)
- Mir218-1 (microRNA 218-1)
- Mir27a (microRNA 27a)
- Mir24-1 (microRNA 24-1)
- Ndp (norrin cystine knot growth factor NDP)
- Mir218-2 (microRNA 218-2)
- Lrp5 (LDL receptor related protein 5)
- Large1 (LARGE xylosyl- and glucuronyltransferase 1)
- Tgfb1 (transforming growth factor, beta 1)
- Fzd4 (frizzled class receptor 4)

Further genes annotated to more specific terms (6):
- Arhgef15 (Rho guanine nucleotide exchange factor 15)
- Clic4 (CLIC family member 4)
- Col4a1 (collagen type IV alpha 1 chain)
- Lama1 (laminin subunit alpha 1)
- Rhoj (ras homolog family member J)
- Slc4a7 (solute carrier family 4 member 7)

Identifier: GO:0061298
Synonyms: retinal vasculature development
Parent terms: is a vasculature development; part of retina development in camera-type eye
Child terms with annotated genes: retina vasculature morphogenesis in camera-type eye (11)
